Relations of Homo sapiens XIAP in MSigDB transcription factor motif sets, through Pathway Commons

XIAP has its expression controlled by CDC5L; ELF1; PAX5; POU3F2; SP1; SPI1; ZEB1.